Organism: Homo sapiens
Source: ChEA3 tissue library, pancreas
Content: genes co-expressed with the factor in samples of this tissue

Co-expressed genes (300):
NR4A1, BTG2, TFAP2B, NR4A2, AC254995.1, PLCB1, CACNA1E, EVX1, MTCO1P40, TRPM5, FOSB, NPAS4, FOS, CFAP54, EGR2, DMD, MYH7B, NEDD4, KDM6B, AC007618.3, RP11-1109M24.13, CYSLTR1, B3GAT1, AC017028.1, MTND4P24,
PTH1R, EGR1, STARD9, ANKRD26P2, MIPOL1, STOX2, SLC1A6, RP11-455J15.1, TMEM45A, SSPOP, HIF3A, SEPTIN2P1, CACNA1I, ATF3, CEACAM20, PPP6R2P1, GOLGA6L9, MUC6, EPB41L4A, CNTN2, CSF3R, KCNH8, GARRE1, CPZ, TMEM212,
PHIP, ZNF37BP, SOX14, CDKN1C, ZNF638, RP11-308D16.2, RPL31P15, PLEKHA5, USP33, RP11-737O24.3, AC023274.6, HTN1, CEP350, INSL6, SIDT2, HLA-DQA1, SRRM4, STARD8, CCDC144A, NRXN3, EEF1A1P40, ZFPM1, FRMD4B, PBXIP1, JUN,
DOP1B, SULT1B1, PEAK1, SCART1, PPP2R3B, GOLGA6L4, SKINT1L, ASTN2, LILRB5, ZNF445, RGPD5, CABP2, CROCCP2, CLK3, RP11-20I20.1, MTND4P12, NBPF9, C10orf105, RPAP2, GALNT16, IER2, CH17-472G23.4, ADAM32, BP-2189O9.2, ZBTB7C,
CDKL5, PLB1, LRRC74B, ASB3, DPY19L2P2, DPPA3, LBX1, CCDC30, GRAMD4P7, RNF125, MORC4, ZNF766, CECR2, WDPCP, DEFA6, CCNL1, TMEM182, KPNA5, TOMM22P6, GSTM2, HTN3, NOPCHAP1, PPFIA4, CCDC136, TPRXL,
MPPED1, MYO15A, TBX4, FRK, AC079753.4, PCDHA4, RASA4CP, FCRL5, PGC, ARL14, EFHC1, CSN1S1, CCDC180, FAM181A, C4orf36, SETD5, ATP6V1G1P4, ZNF493, AP2A2, USP8, MTRFR, ARL10, MAGED4, ZNF710, POTEC,
GSG1, ADGRE2, SZT2, GPR137C, GATAD1, SLC6A1, RP1-76C18.1, GFRA3, CHMP4BP1, MYO7A, RP11-635N19.2, TSSC2, BLOC1S6, FAM227A, FAM177B, CROCCP3, DEFA5, GK5, FAM241A, LINC02898, HES1, CFAP69, HS3ST4, MAB21L4, KDM4B,
IL19, RP11-546B8.6, VWA3B, FAM228B, IFT140, RP11-216N14.5, DDHD1, FGD5, CARMIL3, PHF21B, REL, SEPTIN4, ODF2L, IER5L, SIGLEC10, SBF1P1, C10orf71, CATSPERG, KIAA1328, CTD-2501B8.1, RDH16, OTP, CHFR, REDIC1, FSIP2,
WNT6, SFT2D2, CSPG4P12, MTCO1P14, RASEF, AC090286.2, NEUROD4, RRP7BP, DRAXIN, NRXN2, PPP1R2P4, ZC3H11D, AC023283.1, SLFN12L, ADGRD2, MST1, LILRB4, EHMT1, UBN2, CEP290, BBS5, CHRNA7, RPL23AP35, DACT3, LDHAL6CP,
IQCF3, GRIPAP1, RGPD1, RP11-10O17.1, TOGARAM2, CFAP74, CFLAR, TMTC1, PHF2P2, TBC1D8B, AIRE, SEMA5B, DUSP18, BIN2P2, PHLDB3, CES3, SORCS2, CHD9, KAZN, RP11-395L14.17, EFCAB6, BCAS3, SRPK3, ORC4, TMPRSS11A,
PRDM5, IL21R, ATP9B, CLN8, REXO1L1P, POU4F2, BRWD1, MED15P1, ZNF471, MTCO3P22, SLC17A9, CCDC169, MED9, PLA2G2F, AC138647.1, PUS7L, SMC5, FBXO15, TTLL10, METTL21A, C2orf81, ZNF80, ARID4B, ALOX12P2, PARP15,
FOXI2, ZNF621, RILPL2, FGF11, MTCYBP20, RP11-809N8.5, ZNF224, MYLK3, MS4A6A, RP11-510M2.4, SDK2, UVSSA, ZNF506, HOOK3, ZSCAN30, ABCB5, VENTX, TUT4, MS4A4E, CHDH, RP11-263C16.2, DPYSL5, CCDC78, PRDM13, FTO

Transcription factor: EGR3 (early growth response 3)
